Organism: Rattus norvegicus
Source: Gene Ontology annotations
Aspect: biological process
Evidence codes: IBA biological aspect of ancestor; IEA electronic annotation; IMP mutant phenotype; ISO sequence orthology; ISS sequence or structural similarity

Genes annotated directly (10):
- Cdc42 (cell division cycle 42): involved in, ISO
- F2rl1 (F2R like trypsin receptor 1): involved in, ISS; IEA; ISO
- Apc (APC regulator of WNT signaling pathway): acts upstream of or within, ISO
- Ccl21 (C-C motif chemokine ligand 21): involved in, ISO
- Washc1 (WASH complex subunit 1): involved in, ISO
- C3h15orf62 (similar to human chromosome 15 open reading frame 62): involved in, IBA
- Cdc42ep1 (CDC42 effector protein 1): involved in, IBA; ISO
- Cdc42ep2 (CDC42 effector protein 2): involved in, IBA; ISO
- Kit (KIT proto-oncogene receptor tyrosine kinase): involved in, IMP PMID:9283007
- Cdc42ep4 (CDC42 effector protein 4): involved in, IBA; ISO

GO term: positive regulation of pseudopodium assembly
Any process that activates or increases the frequency, rate or extent of the assembly of pseudopodia.
Identifier: GO:0031274
Parent terms: is a regulation of pseudopodium assembly; is a positive regulation of plasma membrane bounded cell projection assembly
Regulates: positively regulates pseudopodium assembly
